YKL-5-124
Homo sapiens, Probes & Drugs

Targets (8):
- CCNA1 (cyclin A1): biochemical pActivity 5.89
- CCNA2 (cyclin A2): biochemical pActivity 5.89
- CCNH (cyclin H): biochemical pActivity 8.01
- CCNT1 (cyclin T1): biochemical pActivity 5.52
- CDK2 (cyclin dependent kinase 2): biochemical pActivity 5.89
- CDK7 (cyclin dependent kinase 7): biochemical pActivity 8.01
- CDK9 (cyclin dependent kinase 9): biochemical pActivity 5.52
- MNAT1 (MNAT1 component of CDK activating kinase): biochemical pActivity 8.01
